# camera-type eye development

Organism: Homo sapiens
Source: Gene Ontology annotations
Aspect: biological process
Evidence codes: IBA biological aspect of ancestor; IEA electronic annotation; IEP expression pattern; IMP mutant phenotype; ISS sequence or structural similarity; NAS non-traceable author statement

The process whose specific outcome is the progression of the camera-type eye over time, from its formation to the mature structure. The camera-type eye is an organ of sight that receives light through an aperture and focuses it through a lens, projecting it on a photoreceptor field.

Genes annotated directly (23):
- CACNA1C (calcium voltage-gated channel subunit alpha1 C): involved in, IMP PMID:15454078
- CEP290 (centrosomal protein 290): involved in, IBA
- CRYBA4 (crystallin beta A4): involved in, IMP PMID:16960806
- DAG1 (dystroglycan 1): involved in, NAS PMID:19899002
- DMD (dystrophin): involved in, NAS PMID:19899002
- DTNB (dystrobrevin beta): involved in, NAS PMID:19899002
- EFEMP1 (EGF-like fibulin extracellular matrix protein 1): involved in, IEP PMID:25406291
- FBN1 (fibrillin 1): involved in, IEP PMID:25406291; IEA
- FBN2 (fibrillin 2): involved in, IEP PMID:25406291; IEA
- HES5 (hes family bHLH transcription factor 5): involved in, ISS; IEA
- NEUROD4 (neuronal differentiation 4): involved in, IBA
- PITX2 (paired like homeodomain 2): involved in, IMP PMID:9618168
- PRSS56 (serine protease 56): involved in, IMP PMID:21397065; IEA
- RAB3GAP1 (RAB3 GTPase activating protein catalytic subunit 1): involved in, IMP PMID:20512159
- SGCA (sarcoglycan alpha): involved in, NAS PMID:19899002
- SGCB (sarcoglycan beta): involved in, NAS PMID:19899002
- SGCD (sarcoglycan delta): involved in, NAS PMID:19899002
- SGCG (sarcoglycan gamma): involved in, NAS PMID:19899002
- SNTA1 (syntrophin alpha 1): involved in, NAS PMID:19899002
- SNTB1 (syntrophin beta 1): involved in, NAS PMID:19899002
- SSPN (sarcospan): involved in, NAS PMID:19899002
- STRA6 (signaling receptor and transporter of retinol STRA6): involved in, IMP PMID:21901792
- TSKU (tsukushi, small leucine rich proteoglycan): acts upstream of or within, ISS

Genes annotated directly: involved in, IEA (6):
MTNR1B, RPE65, CRYBB2, PAX6, CYP1A1, CHD7

Genes annotated directly: involved in, ISS (4):
- SKI (SKI proto-oncogene)
- SHROOM2 (shroom family member 2)
- WT1 (WT1 transcription factor)
- PAX2 (paired box 2)

Complexes and other annotated entities (1):
- Dystrophin glycoprotein complex, retinal outer plexiform layer variant: involved in, NAS PMID:19899002

Further genes annotated to more specific terms (160):
FOXE3 RDH13 SERPINF1 WNT9B PDE6B LENEP WNT9A XRN2 SAMD11 CRYBA2 SLC1A1 SLC17A8 INHBA LCTL FOS OPN5 CRYBB3 HIPK2 TOPORS C12orf57 HDAC1 DCX NEUROD1 BFSP1 KDM2B
BBS4 WNT2 MEGF11 PHACTR4 FZD4 ACTL6A CNGA3 KDM5B WNT7B WNT5A PLAAT3 FOXN4 TFAP2A NF2 ATP8A2 DLL1 BSG TDRD7 TTLL5 CASP2 SAMD7 CRB2 PAX4 RD3 FOXL2
SOX8 TFAP2B WNT5B CRYBB1 BMPR2 TH CRYGB FOXF2 PROM1 SDK2 TGFB2 PDGFRA PDGFRB ZNF513 OSR2 USP45 CRYAA NF1 PLAAT1 HDAC2 SLC17A6 HIPK1 WNT7A COL4A1 CRYBA1
NHS EPHA2 NES SLC6A3 CRB1 RS1 PSEN1 PROX1 FLT1 POU4F2 NRL SMARCD3 SMARCA4 SAXO6 TMOD1 ABI2 RP1 WNT16 SCAPER ACVR2B LRP5 FZD5 MYOM2 PTF1A SOX11
RORB CRYBG3 HPCA SDK1 PRICKLE1 SOX4 WNT6 MAF TSPAN12 SOX12 UNC45B CRYGD CLDN3 SOX9 TWIST1 PER2 SIX3 VEGFA ANGPTL7 NPHP1 ATP2B4 ACVRL1 PROX2 IFT122 MED1
EFNA5 THY1 DRD2 ALDH1A3 CALB1 CRYGA LHX1 RBP4 MYOM1 WNT2B DSCAM CLDN19 PITX3 ATOH7 GPM6A NRP1 PTPRM RP1L1 TENM3 CRYGN DTNBP1 OPN4 MYH15 ZHX2 CYP1B1
MFSD2A TBX2 CRYGC CRYGS ATF4 PDE6A SLC17A7 TBC1D32 HSF4 KRT12

Identifier: GO:0043010
Parent terms: is a eye development
Child terms with annotated genes: extraocular skeletal muscle development (4); lens development in camera-type eye (48); trabecular meshwork development (2); embryonic camera-type eye development (19); post-embryonic camera-type eye development (1); camera-type eye morphogenesis (73); retina development in camera-type eye (90); eyelid development in camera-type eye (9); cornea development in camera-type eye (10); hyaloid vascular plexus regression (7)
